SCHIP1 (Homo sapiens): relations recorded in curated interaction databases

SCHIP1 interacts with AHSA1 (IntAct) [PMID 20195357]; AKAP8 (IntAct) [PMID 20195357]; ANKHD1 (IntAct) [PMID 20195357]; APP (BIND); ARFGEF1 (IntAct) [PMID 20195357]; ATF2 (BIND) [PMID 15546613]; ATRIP (BioGRID) [PMID 33961781]; BACH1 (BioGRID) [PMID 33961781]; BCAR1 (BioGRID) [PMID 33001583]; BICD1 (BioGRID) [PMID 33961781]; CALCOCO1 (BioGRID) [PMID 33961781]; CALM2 (IntAct) [PMID 20195357]; CCP110 (IntAct) [PMID 20195357]; CEBPA (BIND) [PMID 15588942]; CEBPD (BIND) [PMID 15588942]; CEBPE (BIND) [PMID 15588942]; CREBBP (BIND) [PMID 15619633]; CYTH3 (BioGRID) [PMID 33961781]; DCAF6 (IntAct) [PMID 20195357]; DNMT1 (BIND) [PMID 15688037]; DNMT3A (BIND) [PMID 15688037]; DNMT3B (BIND) [PMID 15688037]; E2F1 (BIND) [PMID 10766737, 11799067]; E2F2 (BIND) [PMID 10766737]; E2F3 (BIND) [PMID 10766737].
SCHIP1 interacts with E2F4 (BIND) [PMID 10766737, 11799067, 15525513, 15782160]; EEF1G (IntAct) [PMID 20195357]; ELP3 (BIND) [PMID 15616580]; EML3 (BioGRID) [PMID 33961781]; EXOC3 (BioGRID) [PMID 33961781]; EXOC4 (BioGRID) [PMID 33961781]; EXOC5 (BioGRID) [PMID 33961781]; FAF1 (IntAct) [PMID 20195357]; FAM114A1 (IntAct) [PMID 20195357]; FGF13 (BioGRID) [PMID 33961781]; FGFR4 (IntAct/BioGRID) [PMID 35384245]; FKBP8 (IntAct) [PMID 20195357]; FOS (HPRD) [PMID 15867431]; FTH1 (IntAct) [PMID 20195357]; GTF2A1 (IntAct) [PMID 20195357]; H3-4 (BIND) [PMID 15619633, 16025112]; H4C1 (BIND) [PMID 15688037]; H4C11 (BIND) [PMID 15688037]; H4C12 (BIND) [PMID 15688037]; H4C13 (BIND) [PMID 15688037]; H4C14 (BIND) [PMID 15688037]; H4C15 (BIND) [PMID 15688037]; H4C16 (BIND) [PMID 15688037]; H4C2 (BIND) [PMID 15688037]; H4C3 (BIND) [PMID 15688037].
SCHIP1 interacts with H4C4 (BIND) [PMID 15688037]; H4C5 (BIND) [PMID 15688037]; H4C6 (BIND) [PMID 15688037]; H4C8 (BIND) [PMID 15688037]; H4C9 (BIND) [PMID 15688037]; HDAC1 (BIND) [PMID 15619633, 15688037]; HDAC2 (BIND) [PMID 15619633]; HDAC3 (BIND) [PMID 15619633]; HDAC4 (BIND) [PMID 15619633]; HDAC5 (BIND) [PMID 15619633]; HERC1 (IntAct) [PMID 20195357]; HES1 (BIND) [PMID 15546612]; HSPA2 (IntAct) [PMID 20195357]; HTR6 (BioGRID) [PMID 28298427]; JUN (BIND) [PMID 15546613]; KAT2B (BIND) [PMID 15616580]; KRT25 (BIND) [PMID 15546612]; MAP1B (IntAct) [PMID 20195357]; MAP2 (IntAct) [PMID 20195357]; MECP2 (BIND) [PMID 14633992]; MRPS33 (IntAct) [PMID 20195357]; MTMR1 (BioGRID) [PMID 33961781]; MTMR2 (BioGRID) [PMID 33961781]; NAP1L1 (IntAct) [PMID 20195357]; NCAM2 (IntAct) [PMID 20195357].
SCHIP1 interacts with NEFL (IntAct) [PMID 20195357]; NEFM (BioGRID) [PMID 33961781]; NF2 (IntAct/BioGRID/HPRD) [PMID 10669747]; NISCH (IntAct) [PMID 20195357]; NOP58 (IntAct) [PMID 20195357]; NRBF2 (BioGRID) [PMID 33961781]; NUDT6 (IntAct) [PMID 20195357]; PBRM1 (IntAct) [PMID 20195357]; PCMTD1 (IntAct) [PMID 20195357]; PIAS2 (BIND) [PMID 15580267]; POLR2A (BIND) [PMID 15546612]; PPP2CA (IntAct) [PMID 20195357]; PRPF18 (IntAct/BioGRID) [PMID 32296183]; PSMC5 (BioGRID) [PMID 33961781]; PSMD4 (IntAct/BioGRID) [PMID 20195357]; PTMS (IntAct/BioGRID) [PMID 20195357]; RAB11A (BioGRID) [PMID 34079125, 37232246]; RAB11FIP1 (BioGRID) [PMID 33961781]; RAPGEF6 (IntAct) [PMID 20195357]; RBL2 (BIND) [PMID 15525513]; RBM17 (IntAct) [PMID 20195357]; RBPJ (BIND) [PMID 15546612]; RECQL (BioGRID) [PMID 33961781]; REST (BIND) [PMID 15035981]; RIGI (BioGRID) [PMID 32513696].
SCHIP1 interacts with SCG2 (IntAct) [PMID 20195357]; SCOC (IntAct/BioGRID) [PMID 20195357, 28514442, 32296183, 33961781]; SENP6 (IntAct) [PMID 20195357]; SKI (BioGRID) [PMID 33961781]; SLC8A1 (IntAct) [PMID 20195357]; SLF2 (IntAct) [PMID 20195357]; SMARCA4 (BIND) [PMID 15035981, 15616580]; SMARCA5 (BIND) [PMID 15616580]; SMARCC2 (BIND) [PMID 15035981]; SMARCD1 (IntAct/BioGRID) [PMID 32296183]; SP1 (BIND) [PMID 15619633]; SP3 (BIND) [PMID 15619633]; SSB (IntAct) [PMID 20195357]; STRN (IntAct) [PMID 20195357]; SUPT16H (BIND) [PMID 15546612]; SYCE1L (BioGRID) [PMID 32296183]; TMSB4X (IntAct/BioGRID) [PMID 20195357]; TRHDE (IntAct) [PMID 20195357]; UPF2 (IntAct) [PMID 20195357]; USP11 (IntAct) [PMID 20195357]; VCP (IntAct) [PMID 20195357]; VWA8 (BioGRID) [PMID 33961781]; XPO1 (BioGRID) [PMID 26673895]; ZC3H13 (IntAct/BioGRID) [PMID 20195357]; ZEB2 (IntAct) [PMID 20195357].
SCHIP1 interacts with ZNF233 (IntAct) [PMID 20195357].
SCHIP1 is in a complex with EZR (CORUM) [PMID 25807495]; NHERF2 (CORUM) [PMID 25807495].